microRNA set: ZFY-AS1
Species: Homo sapiens
Database: miEAA, NPInter mature

microRNAs (6):
hsa-miR-299-3p, hsa-miR-29a-5p, hsa-miR-29b-2-5p, hsa-miR-3167, hsa-miR-379-3p, hsa-miR-876-5p
